Organism: Caenorhabditis elegans
Source: WormEnrichr library GO Biological Process AutoRIF
Set type: genes linked to the term through PubMed papers that mention both

Genes (28):
- cdf-1 (Cation diffusion facilitator family protein 1;Zinc transporter 1)
- cebp-1 (CCAAT/enhancer-binding protein homolog 1)
- cmk-1 (Calcium/calmodulin-dependent protein kinase type 1)
- dlk-1 (Mitogen-activated protein kinase kinase kinase dlk-1)
- elo-2 (Long chain fatty acid elongase 2)
- F46C5.9 (WD_REPEATS_REGION domain-containing protein)
- folt-1 (Folate transporter 1)
- folt-2 (Folate-like transporter 2)
- gon-2 (LSDAT_euk domain-containing protein;Transient receptor potential channel)
- gtl-1 (TRPM SLOG domain-containing protein)
- inx-19 (Innexin-19)
- itr-1 (Inositol 1,4,5-trisphosphate receptor itr-1)
- mec-10 (Degenerin mec-10)
- mec-2 (Band 7 domain-containing protein;Mechanosensory protein 2)
- mec-4 (Degenerin mec-4)
- mec-6 (Mechanosensory abnormality protein 6)
- ncs-4 (EF-hand domain-containing protein)
- ncs-5 (EF-hand domain-containing protein)
- ncs-7 (EF-hand domain-containing protein)
- pbo-4 (Na(+)/H(+) exchanger protein 7)
- rgs-3 (RGS domain-containing protein;Regulator of G-protein signaling rgs-3)
- shl-1 (BTB domain-containing protein)
- slo-2 (RCK N-terminal domain-containing protein)
- spi-1 (Serine protease inhibitor 1 protein)
- stl-1 (Stomatin-like protein stl-1)
- str-2 (Serpentine receptor class r-10)
- tax-6 (Serine/threonine-protein phosphatase 2B catalytic subunit)
- unc-43 (Calcium/calmodulin-dependent protein kinase II association-domain domain-containing protein;Calcium/calmodulin-dependent protein kinase type II)

Set: regulation of metal ion transport (GO:0010959)
